Cryptoprocta ferox: curated Gene Ontology annotations
Source: UniProt-GOA
Evidence codes: ISS sequence or structural similarity

mitochondrial inner membrane (cellular component, GO:0005743)
- MT-CYB (Cytochrome b): located in, ISS
